Cell type: EMRA CD4+ T cell, Blood
Species: Homo sapiens
Database: CellMarker 2.0
Papers: T cell characteristics associated with toxicity to immune checkpoint blockade in patients with melanoma. Nature medicine 2022 (PMID 35027754)
Tissue: Blood
Condition: normal

Marker genes (3):
- CD3: experiment (PMID 35027754)
- CD4 (CD4 molecule): experiment (PMID 35027754)
- CD45RA: experiment (PMID 35027754)
